Set: Leukemia B-cell chronic
Species: Homo sapiens
Database: Enrichr library Rare Diseases AutoRIF ARCHS4 Predictions
Set type: genes associated with a disease
Resource: https://amp.pharm.mssm.edu/geneshot/

Genes (200):
NCF1, RUNX3, LCP2, PPP1R18, ABCA7, UNC13D, TBC1D10C, TMC8, PTPN6, LILRB3, PSD4, TMC6, SPI1, TNFRSF14, ARHGEF1, KLF13, IL16, FGD3, CRTC2, RIN3, FNBP1, FMNL1, MAP4K1, NCF2, SASH3,
VSIR, GPSM3, LIMD2, MX2, CD37, RASAL3, ELL, FAM53B, CYTH4, TLR8, STK4, EHBP1L1, COTL1, RFTN1, ADGRE5, LILRB2, CDC42SE1, ITGAX, ARHGAP45, PLCB2, LGALS9, DEF6, OGFR, PTK2B, HLA-E,
THEMIS2, PIK3CD, TYK2, RNF166, SBNO2, FGR, TLR2, DOCK2, CORO7, TRAF1, GMIP, HLA-C, ICAM3, DOCK8, SELPLG, AOAH, HCLS1, APOBR, ACAP1, MYO1F, LAPTM5, PILRA, CD48, CORO1A, HLA-DRB1,
CCDC69, STXBP2, EHD1, MYO9B, LSP1, ADCY7, STAT6, IRF1, ARHGAP4, DPEP2, ITGAL, RCSD1, OAS2, IRF9, LCP1, PARP10, RELB, CTSS, STAT5B, ATP2A3, STK10, CD4, IRF5, NADK, INPP5D,
SUN2, SIPA1, APBB1IP, NFKB2, SHKBP1, EFHD2, ALOX5, CD53, VASP, RPS6KA1, TAGAP, FBRS, MPEG1, WAS, FCMR, LILRB1, DOK3, EVI2B, ARHGEF2, PPM1M, OSCAR, RHOG, ARHGAP30, AKNA, ELF4,
ADAM8, PRKCD, HCK, TRIM25, PSTPIP1, TAP1, ARAP1, PIK3AP1, IL17RA, CCDC88B, CYBA, LYN, GNAI2, LRCH4, MGAT1, PARVG, UBALD2, LITAF, TEP1, GRK2, ARHGAP9, CSK, PRMT2IP, RASSF5, GRK6,
TRIM22, UNC93B1, CYTH1, CARMIL2, TCIRG1, TNFRSF1B, ETS1, NOD2, AP5B1, ZDHHC18, RGS14, IL10RA, TNIP1, ARHGAP25, TGFB1, NFKB1, VAV1, SH3BP1, RELT, NBEAL2, WIPF1, IL4R, PIK3R5, NCKAP1L, RASGRP2,
SMAP2, NLRC5, PTPRC, GBP2, IKZF1, MOB3A, MAN2B1, HLA-A, DENND1C, NCF4, DENND4B, MYO1G, HLA-B, CARD11, NCF1B, BCL3, RAC2, TFEB, ARHGAP27, ARRB2, JAK3, NCF1C, RAPGEF1, CSF2RB, STX11
